abnormal lactotroph morphology
Mus musculus (genes given as human orthologs), Harmonizome dataset MPO Gene-Phenotype Associations

any structural anomaly of an acidophilic cell of the anterior pituitary that produces prolactin (Mammalian Phenotype Ontology, MP_0008323)

Link: http://www.informatics.jax.org/searches/Phat.cgi?id=MP:0008323
Set type: phenotype
Association: gene-phenotype associations from phenotyping studies of knockout mice
Measurement: association by various assays depending on phenotype

Genes (15):
- ANXA1 (annexin A1)
- CACNA2D2 (calcium voltage-gated channel auxiliary subunit alpha2delta 2)
- CDK4 (cyclin dependent kinase 4)
- CGA (glycoprotein hormones, alpha polypeptide)
- CSHL1 (chorionic somatomammotropin hormone like 1)
- DRD2 (dopamine receptor D2)
- ESR1 (estrogen receptor 1)
- GAL (galanin and GMAP prepropeptide)
- GSX1 (GS homeobox 1)
- LHX3 (LIM homeobox 3)
- NPC1 (NPC intracellular cholesterol transporter 1)
- PAX8 (paired box 8)
- POU1F1 (POU class 1 homeobox 1)
- PRL (prolactin)
- SLC6A3 (solute carrier family 6 member 3)
